Organism: Homo sapiens
Source: miEAA, miRPathDB GO Biological process mature

microRNAs (4):
hsa-miR-153-3p hsa-miR-19a-3p hsa-miR-422a hsa-miR-448

microRNA set: negative regulation of synaptic transmission
